EAPP (Homo sapiens): relations recorded in MSigDB transcription factor motif sets

EAPP has its expression controlled by AR; ELK1; ESR1; FOXO3; GABPA; GABPB2.